Drugs and their targets in the Therapeutic Target Database (DSigDB)
Organism: Homo sapiens

CHEMBL208868: inhibitor of SRC
CGP-191: inhibitor of SRC
ISO24: inhibitor of SRC
RU78783: inhibitor of SRC
CHEMBL429525: inhibitor of SRC
CHEMBL380027: inhibitor of SRC
pd 174265: inhibitor of SRC
CHEMBL210036: inhibitor of SRC
RU90395: inhibitor of SRC
CHEMBL378251: inhibitor of SRC
CHEMBL425417: inhibitor of SRC
CHEMBL208828: inhibitor of SRC
CHEMBL412218: inhibitor of SRC
UNII-8FX9DP2Y1W: inhibitor of SRC
RU78299: inhibitor of SRC
CHEMBL210539: inhibitor of SRC
CHEMBL210766: inhibitor of SRC, ABL1, ABL2
CHEMBL539433: inhibitor of SRC, ABL1, ABL2
CHEMBL207986: inhibitor of SRC, ABL1, ABL2
CHEMBL209617: inhibitor of SRC, ABL1, ABL2
CHEMBL207360: inhibitor of SRC, ABL1, ABL2
CHEMBL206575: inhibitor of SRC, ABL1, ABL2
UNII-53D46B0TIH: inhibitor of SRC, ABL1, ABL2
CHEMBL379308: inhibitor of SRC, ABL1, ABL2
BAS 09534324: inhibitor of SRC, ABL1, ABL2
Bosutinib: multitarget of SRC, ABL1, ABL2; inhibitor of SRC, ABL1, ABL2; drug s of SRC, ABL1, ABL2
PHOSPHOTYROSINE: inhibitor of SRC, KIT
CHEMBL216490: inhibitor of SRC, LCK
A-770041: inhibitor of SRC, LCK
CHEMBL436961: inhibitor of SRC, LCK
UNII-EQH27E0WRV: inhibitor of SRC, YES1
CHEMBL56517: inhibitor of SRD5A1
CHEMBL25448: inhibitor of SRD5A1
CHEMBL56908: inhibitor of SRD5A1
CHEMBL99448: inhibitor of SRD5A1
CHEMBL29166: inhibitor of SRD5A1
Bexlosteride: inhibitor of SRD5A1
CHEMBL124849: inhibitor of SRD5A1
CHEMBL96006: inhibitor of SRD5A1
CHEMBL294630: inhibitor of SRD5A1
